# H3K14ac_H9 (part 2 of 2)

Organism: Homo sapiens
Source: Harmonizome dataset Roadmap Epigenomics Histone Modification Site Profiles
Set type: histone modification site profile
Association: gene-histone modification site profile associations by modification of histone near gene in cell or tissue
Measurement: histone DNA-binding by ChIP-seq

Genes, continued:
MRPS23, MRPS24, MRPS27, MRPS28, MRPS31, MRPS33, MRPS35, MRPS6, MRPS7, MRTFA, MSANTD3, MSANTD4, MSH2, MSH3, MSL2, MSRB1, MSRB3, MTA3, MTBP, MTERF1, MTERF3, MTERF4, MTF1, MTF2, MTFR2,
MTG2, MTHFD1, MTHFD2L, MTHFSD, MTIF2, MTMR10, MTMR2, MTMR9, MTNAP1, MTPN, MTR, MTREX, MTRF1, MTRF1L, MTRFR, MTUS1, MTX3, MUC1, MUL1, MUM1, MVD, MXD1, MYBBP1A, MYCBP, MYCN,
MYH10, MYL12A, MYL12B, MYL2, MYL6B, MYLK-AS1, MYO10, MYO3A, MYO5A, MZT1, MZT2A, MZT2B, N4BP2, NAA10, NAA25, NAA30, NAA38, NAA40, NAA50, NAA60, NAAA, NAB1, NADK, NADK2, NAF1,
NAGK, NAGLU, NALF1, NANOG, NANP, NANS, NAP1L4, NAPEPLD, NAPRT, NARS2, NAT10, NAT16, NAT9, NAXE, NBAS, NBEA, NBEAL1, NBR1, NBR2, NCAPD2, NCAPG, NCAPH2, NCBP1, NCF4, NCKIPSD,
NCLN, NCOA3, NCOA7, NCR1, NCSTN, NDE1, NDEL1, NDFIP2, NDNF, NDOR1, NDUFA1, NDUFA10, NDUFA11, NDUFA12, NDUFA13, NDUFA2, NDUFA5, NDUFAF1, NDUFAF2, NDUFAF4, NDUFAF5, NDUFAF8, NDUFB10, NDUFB11, NDUFB2,
NDUFB3, NDUFB5, NDUFB6, NDUFB8, NDUFB9, NDUFS1, NDUFS2, NDUFS3, NDUFS4, NDUFS7, NDUFS8, NEAT1, NECAP1, NECAP2, NECTIN3, NEDD8, NEDD8-MDP1, NEFM, NEK1, NEK11, NEK2, NEK4, NEK9, NELFA, NELFCD,
NEO1, NETO2, NEU3, NEXN, NF1, NFATC2IP, NFKB1, NFKB2, NFKBIB, NFRKB, NFS1, NFU1, NFX1, NFYC, NHEJ1, NHLRC1, NHP2, NHSL2, NID1, NIF3L1, NIPA2, NIPSNAP3A, NIPSNAP3B, NIT1, NKAIN3,
NKAPD1, NKD2, NKIRAS1, NLE1, NLN, NLRC3, NLRP14, NME1, NME1-NME2, NME3, NME6, NMNAT1, NMRK2, NMT1, NMT2, NMU, NOA1, NOAZFP, NOC3L, NOC4L, NOD1, NOL11, NOL7, NOL8, NOL9,
NOLC1, NOM1, NOP14-AS1, NOP2, NOP56, NOP58, NOP9, NOVA1, NPAT, NPC1, NPHP3, NPHP3-ACAD11, NPHP3-AS1, NPL, NPM1, NQO2, NR1H2, NRAS, NRBF2, NRBP1, NRCAM, NRDC, NRDE2, NRF1, NRXN2,
NSL1, NSMCE2, NSMCE4A, NSUN3, NT5C, NT5C3A, NT5C3B, NT5DC2, NT5M, NTN1, NTN4, NUBP1, NUBP2, NUBPL, NUCB2, NUDC, NUDCD2, NUDCD3, NUDT11, NUDT12, NUDT16, NUDT21, NUDT22, NUDT6, NUF2,
NUMB, NUP107, NUP133, NUP155, NUP160, NUP188, NUP210, NUP214, NUP42, NUP54, NUP58, NUP62, NUP62CL, NUP85, NUP88, NUP93, NUPR1, NUS1, NXF1, NXN, NXPH2, OBI1, OCEL1, ODAD2, ODF2L,
ODF4, OFD1, OGFOD1, OGFOD3, OGG1, OGT, OIP5-AS1, OPA1, OPA3, OPHN1, ORAI3, ORC1, ORC2, ORC3, ORC6, ORMDL1, ORMDL2, OSBPL11, OSBPL6, OSBPL7, OSBPL8, OSCP1, OSER1, OSGEP, OSGEPL1,
OSTM1, OTUD1, OTUD4, OTUD6B, OVCA2, OVOL1, OVOL2, OXA1L, OXLD1, OXNAD1, P2RX5, P2RX5-TAX1BP3, P3H4, P4HA2, PABIR3, PABPC1, PABPC1L, PABPC4L, PACRGL, PACS1, PAF1, PAFAH1B3, PAFAH2, PAK1IP1, PALB2,
PALS1, PAQR4, PAQR9, PARD3B, PARK7, PARP14, PARP2, PARP9, PARPBP, PATE1, PATJ, PATL1, PAWR, PAXBP1, PAXIP1, PBDC1, PBK, PBRM1, PBX4, PCBD2, PCBP1-AS1, PCCA, PCCB, PCDH10, PCDH18,
PCDH7, PCDHA4, PCDHA6, PCDHB15, PCDHGA10, PCDHGB1, PCED1A, PCF11, PCGF1, PCGF3, PCMTD1, PCNP, PCNX2, PCOLCE2, PCSK4, PCSK7, PDAP1, PDCD2L, PDCD5, PDCD6IP, PDE3A, PDE3B, PDE7A, PDGFC, PDGFD,
PDK3, PDLIM5, PDLIM7, PDP1, PDSS1, PDSS2, PDXDC1, PDZD8, PDZRN3, PEAK1, PEG10, PELI1, PELI2, PELI3, PELO, PET100, PEX1, PEX11B, PEX12, PEX13, PEX19, PEX39, PEX5L, PEX6, PEX7,
PFAS, PFDN1, PFDN2, PFDN5, PFKM, PFN4, PGAM5, PGAP1, PGAP2, PGBD4, PGD, PGGT1B, PGK1, PGLS, PGM2, PGM2L1, PGRMC1, PHB2, PHF1, PHF11, PHF20L1, PHF21A, PHF5A, PHF7, PHIP,
PHKA2, PHLDA3, PHOSPHO2, PHOSPHO2-KLHL23, PHTF1, PHTF2, PHYHIPL, PI4K2B, PI4KA, PIAS1, PIAS3, PIBF1, PICK1, PIERCE1, PIF1, PIGA, PIGC, PIGF, PIGG, PIGK, PIGM, PIGN, PIGX, PIGY, PIH1D2,
PIK3AP1, PIK3C3, PIK3R2, PIK3R3, PIK3R4, PILRB, PIM1, PIN4, PINX1, PIP4K2B, PIP4P1, PIP4P2, PIP5K1B, PIRT, PITHD1, PITPNB, PKIA, PKIB, PKN2, PLA2G12A, PLA2G2E, PLA2G4C, PLAAT5, PLAC9, PLAG1,
PLAUR, PLD2, PLD3, PLD5, PLEKHA3, PLEKHA8P1, PLEKHF2, PLEKHG1, PLEKHH3, PLEKHM2, PLEKHM3, PLK1, PLK2, PLK4, PLOD1, PLOD3, PLPBP, PLPPR3, PLPPR5, PLRG1, PLS1, PMEL, PMF1, PMF1-BGLAP, PML,
PMM2, PMPCA, PMPCB, PMS2, PMS2P3, PMS2P4, PNKD, PNN, PNO1, PNPLA4, POC5, POGK, POGLUT1, POGLUT3, POLA1, POLA2, POLB, POLD1, POLDIP2, POLE3, POLE4, POLG, POLH, POLL, POLQ,
POLR1A, POLR1C, POLR1E, POLR1F, POLR1H, POLR2F, POLR2K, POLR2M, POLR3C, POLR3D, POLR3F, POLR3K, POLRMT, POMC, POMK, POMP, PON2, POP1, POPDC1, POU2F1, POU6F1, PPA1, PPARGC1B, PPCDC, PPCS,
PPFIA1, PPFIBP2, PPHLN1, PPIA, PPIE, PPIH, PPIL1, PPIL3, PPIL4, PPM1B, PPM1E, PPM1L, PPME1, PPP1CB, PPP1CC, PPP1R15B, PPP1R35, PPP1R3D, PPP1R3F, PPP1R3G, PPP1R8, PPP2CA, PPP2R1A, PPP2R3C, PPP2R5A,
PPP2R5E, PPP3CB, PPP3CC, PPP4C, PPP4R1L, PPP4R3A, PPP4R3B, PPP5C, PPT1, PPWD1, PRCC, PRCD, PRDM10-DT, PRDM2, PRDM4, PRDX1, PRDX3, PRDX5, PREB, PRECSIT, PRELID3B, PREPL, PRH1-PRR4, PRIM2, PRKAA1,
PRKAA2, PRKAB1, PRKACB, PRKAG1, PRKAG2, PRKAR1A, PRKAR1B, PRKCA, PRKCQ, PRKD1, PRKN, PRKRA, PRKRIP1, PRKX, PRMT5, PRMT7, PRMT9, PROP1, PRORP, PROSER1, PROSER2, PRPF3, PRPF31, PRPF38A, PRPF39,
PRPF4, PRPH, PRPS2, PRPSAP1, PRR11, PRR13, PRR14, PRR15, PRRC2C, PRRG4, PRSS12, PRSS22, PRSS23, PRTFDC1, PRTG, PRUNE2, PSAP, PSEN1, PSMA1, PSMA4, PSMA5, PSMA6, PSMB1, PSMB4, PSMB5,
PSMB7, PSMC1, PSMC3IP, PSMC5, PSMC6, PSMD11, PSMD13, PSMD2, PSMD4, PSMD7, PSMD9, PSME3IP1, PSME4, PSMG1, PSORS1C2, PSPH, PSTPIP1, PTBP3, PTCD1, PTCD2, PTCD3, PTCHD4, PTDSS1, PTEN, PTGDS,
PTGER3, PTGS2, PTMS, PTOV1, PTP4A3, PTPN1, PTPN13, PTPN23, PTPRE, PTPRZ1, PTRH2, PUDP, PUM3, PURA, PURG, PUS1, PWP1, PWP2, PXT1, PXYLP1, PYCR2, PYGL, PYGO2, PYROXD1, QARS,
QPCTL, QRSL1, QSER1, QSOX1, QTMAN, QTRT2, RAB11FIP2, RAB11FIP3, RAB18, RAB19, RAB1A, RAB1B, RAB22A, RAB23, RAB27A, RAB28, RAB2B, RAB33A, RAB35, RAB38, RAB3C, RAB5A, RAB5C, RAB5IF, RAB8A,
RAB8B, RAB9A, RABAC1, RABEPK, RABGAP1L, RABGEF1, RAC3, RAD1, RAD17, RAD18, RAD21L1, RAD51, RAD51C, RAD52, RAD54B, RAD54L, RAD9B, RAE1, RAET1K, RALA, RALBP1, RALGAPA2, RALGPS2, RAMAC, RANBP1,
RANBP10, RANBP2, RANBP6, RANBP9, RANGRF, RAP2B, RAP2C, RAPGEF5, RAPGEF6, RARRES1, RARS2, RASA1, RASA2, RASL11A, RASSF10, RASSF8, RASSF9, RAVER2, RB1, RB1CC1, RBAK, RBAK-RBAKDN, RBBP4, RBBP6, RBBP8,
RBCK1, RBFA, RBFOX2, RBIS, RBM10, RBM18, RBM19, RBM22, RBM24, RBM25, RBM27, RBM3, RBM33, RBM34, RBM39, RBM4, RBM42, RBM43, RBM8A, RBSN, RBX1, RCBTB1, RCC1L, RCE1, RCN1,
RCN2, RCSD1, RDH10, RECK, RECQL, RECQL5, REEP4, REEP5, REL, RELA, RELCH, RELL1, RELL2, RETREG3, RETSAT, REV3L, RFC1, RFC2, RFC3, RFC4, RFC5, RFFL, RFK, RFPL2, RFPL3,
RFWD3, RFX3, RFX5, RGS10, RGS2, RGS5, RGS7, RGS7BP, RGS9BP, RHEB, RHNO1, RHOT1, RHOT2, RIBC1, RIBC2, RICTOR, RIDA, RILPL1, RIMOC1, RIOK1, RIOK2, RIPK2, RIPPLY2, RITA1, RLIG1,
RMC1, RMND1, RMND5A, RMP64, RMRP, RNASEH1, RNASET2, RND1, RNF11, RNF113A, RNF115, RNF121, RNF138P1, RNF139, RNF141, RNF144A, RNF144B, RNF167, RNF169, RNF180, RNF181, RNF19B, RNF20, RNF25, RNF31,
RNF34, RNF38, RNF4, RNF6, RNF7, RNFT1, RNFT2, RNH1, RNLS, RNMT, RNPC3, RNPS1, RNU11, RNU12, RO60, ROMO1, RP9, RPA1, RPA2, RPAIN, RPAP1, RPAP2, RPE, RPF1, RPGRIP1L,
RPIA, RPL10, RPL22, RPL22L1, RPL24, RPL26L1, RPL27, RPL30, RPL32, RPL35A, RPL36AL, RPL37, RPL37A, RPL39, RPL4, RPL7A, RPL7L1, RPL9, RPLP0, RPLP1, RPLP2, RPP25L, RPP30, RPP40, RPPH1,
RPRD1B, RPRD2, RPS12, RPS13, RPS15, RPS19, RPS21, RPS25, RPS26P11, RPS27L, RPS3A, RPS4X, RPS6KB1, RPS6KB2, RPS6KL1, RPS7, RPS8, RPSA, RPUSD1, RPUSD3, RPUSD4, RRAGA, RRM1, RRM2, RRN3,
RRP12, RRP15, RRP1B, RRP7BP, RSBN1, RSBN1L, RSL1D1, RSPH1, RSPH3, RSPH4A, RSPRY1, RSRC1, RSRP1, RTCA, RTF1, RTL10, RTL6, RTN1, RTN4IP1, RTRAF, RTTN, RUBCNL, RUFY2, RUNDC1, RUSF1,
RUVBL1, RWDD2A, RWDD3, RWDD4, RXYLT1, RYR1, S100A13, S100A5, S1PR1, SACK1B, SAMD10, SAMD12, SAMD4B, SAMTOR, SANBR, SAP18, SAP30BP, SAR1A, SAR1B, SARS2, SART1, SASS6, SBK2, SBK3, SCAF11,
SCAF8, SCAMP2, SCFD1, SCG3, SCMH1, SCML2, SCN5A, SCN8A, SCN9A, SCNM1, SCO1, SCRIB, SCYL1, SCYL2, SDC3, SDCBP, SDE2, SDF2, SDHAF2, SDHAP3, SDHD, SDR39U1, SEC11A, SEC14L6, SEC22A,
SEC22C, SEC23B, SEC23IP, SEC24A, SEC61A1, SEC61B, SEC61G, SEC62, SECISBP2L, SEH1L, SELENOF, SELENOH, SELENOS, SELENOV, SEM1, SEMA5A, SEMA6D, SENP1, SENP5, SENP6, SENP7, SEPHS2, SEPTIN11, SERBP1, SERHL2,
SERINC1, SERP1, SERP2, SERTAD2, SERTAD3, SESN3, SETD2, SETD3, SETD6, SETDB1, SETDB2, SETMAR, SF1, SF3A3, SF3B1, SF3B5, SFI1, SFMBT1, SFRP5, SFSWAP, SFT2D1, SFT2D3, SFXN4, SGCE, SGMS2,
SGPL1, SGSH, SGSM2, SGSM3, SGTB, SH2B1, SH2D3A, SH2D4A, SH3BGR, SH3BGRL2, SH3BP5L, SH3GLB1, SHARPIN, SHCBP1, SHISA2, SHISA9, SHISAL2B, SHKBP1, SHMT1, SHPK, SHPRH, SHROOM4, SHTN1, SIGLEC7, SIK2,
SIKE1, SIPA1, SIRAL1, SIRT1, SIRT2, SIT1, SIVA1, SKA2, SKAP2, SKIC3, SKIC8, SKIL, SKP2, SLAIN1, SLAIN2, SLC10A1, SLC10A7, SLC11A2, SLC12A8, SLC13A2, SLC13A5, SLC16A12, SLC16A13, SLC17A5, SLC19A2,
SLC22A31, SLC25A10, SLC25A11, SLC25A12, SLC25A13, SLC25A15, SLC25A19, SLC25A27, SLC25A3, SLC25A32, SLC25A33, SLC25A39, SLC25A40, SLC25A42, SLC25A5-AS1, SLC25A53, SLC25A6, SLC26A11, SLC26A2, SLC26A6, SLC27A6, SLC2A10, SLC2A12, SLC2A6, SLC2A8,
SLC30A1, SLC30A5, SLC30A6, SLC32A1, SLC33A1, SLC33A2, SLC35A1, SLC35A2, SLC35A3, SLC35B1, SLC35B3, SLC35D1, SLC35E1, SLC35E3, SLC35E4, SLC35F1, SLC35G2, SLC35H1, SLC37A2, SLC38A10, SLC38A12, SLC38A6, SLC38A9, SLC39A13, SLC39A9,
SLC3A2, SLC41A1, SLC49A3, SLC5A3, SLC6A11, SLC6A15, SLC71A1, SLC7A11, SLC7A6OS, SLC8A3, SLC8B1, SLC9A8, SLC9B1, SLC9C1, SLC9D1, SLCO2B1, SLF1, SLFN12, SLFN13, SLIRP, SLIT2, SLMO2-ATP5E, SLTM, SMAD2, SMAD3,
SMAD5, SMAP1, SMARCA1, SMARCAD1, SMARCC2, SMARCE1, SMC1A, SMC3, SMC6, SMCHD1, SMG1, SMG5, SMG6, SMG7, SMG7-AS1, SMIM13, SMIM15, SMIM26, SMIM43, SMIM8, SMNDC1, SMPD2, SMU1, SMURF2, SMYD2,
SMYD4, SNAP29, SNAPC3, SNAPIN, SNCAIP, SNF8, SNHG1, SNHG10, SNHG15, SNHG7, SNHG8, SNHG9, SNORA21, SNORA24, SNORA26, SNORD2, SNORD25, SNORD43, SNORD45C, SNORD49B, SNORD50B, SNORD54, SNORD55, SNORD60, SNRNP25,
SNRNP27, SNRNP40, SNRPA, SNRPB2, SNRPD1, SNRPD2, SNRPE, SNRPF, SNTA1, SNX13, SNX14, SNX15, SNX17, SNX24, SNX25, SNX29, SNX3, SNX32, SNX4, SNX6, SNX7, SOAT1, SOCS7, SOD1, SOD2,
SON, SORCS1, SORCS3, SORD, SORT1, SOS2, SOWAHD, SOX15, SP110, SP2, SP4, SPA17, SPAG16, SPAG17, SPAG4, SPAG5, SPAG5-AS1, SPAG9, SPAST, SPATA17, SPATA2, SPATA32, SPATA33, SPATA7, SPC24,
SPCS1, SPDYA, SPECC1, SPEG, SPG7, SPIB, SPIDR, SPIN3, SPIRE1, SPIRE2, SPNS1, SPR, SPRING1, SPRTN, SPRYD4, SPSB3, SPTBN1, SPTY2D1, SRC, SREK1, SREK1IP1, SRGAP1, SRGAP3, SRM, SRP54,
SRP72, SRPRA, SRRM1, SRSF1, SRSF11, SRSF12, SRSF2, SRSF3, SRSF5, SRSF7, SRSF9, SS18, SSBP1, SSH2, SSH3, SSNA1, SSTR1, ST13, ST20, ST6GAL2, ST6GALNAC4, ST7-OT4, ST7L, ST8SIA1, ST8SIA6,
STAG3L4, STAM2, STAMBP, STARD10, STARD9, STAT1, STAT3, STAU2, STEAP1B, STIL, STIM1, STK16, STK17A, STK17B, STK32B, STK36, STK38, STK38L, STK39, STN1, STOM, STON1, STON1-GTF2A1L, STPG1, STPG2,
STRADA, STRADB, STRN3, STRN4, STT3A, STX12, STX16, STX16-NPEPL1, STX17, STX18, STXBP3, STXBP4, STXBP6, STYXL2, SUCLG1, SUCLG2, SUCO, SUGP1, SUGP2, SUGT1, SUGT1P1, SUGT1P3, SULF1, SUMF1, SUMF2,
SUMO1, SUMO2, SUPT16H, SUPT20H, SUPT3H, SUPT6H, SUPT7L, SUPV3L1, SURF1, SUSD1, SUSD6, SUV39H2, SUZ12, SV2B, SVIL, SWAP70, SWI5, SWSAP1, SWT1, SYBU, SYDE1, SYDE2, SYK, SYN3, SYNE3,
SYNE4, SYNGR2, SYNGR4, SYNRG, SYPL1, SYS1, SYS1-DBNDD2, SYT14, SZT2, TAB1, TACR3, TADA3, TAF1, TAF13, TAF1A, TAF2, TAF3, TAF4B, TAF5L, TAF6L, TAGLN, TAMM41, TANC1, TAOK1, TARDBP,
TARS2, TASOR, TATDN1, TATDN3, TBC1D15, TBC1D17, TBC1D19, TBC1D2, TBC1D20, TBC1D22A, TBC1D23, TBC1D32, TBC1D7, TBC1D9B, TBCA, TBCB, TBCE, TBCEL, TBCK, TBK1, TBL3, TBX6, TCAIM, TCEAL4, TCEANC2,
TCF12, TCF24, TCF25, TCFL5, TCP1, TCP10L, TCP11L1, TCTN1, TDP1, TDP2, TDRKH, TDRP, TEAD1, TEAD2, TEC, TECR, TEKT1, TENT2, TENT5A, TEPSIN, TERF2, TESK1, TET2, TEX2, TEX22,
TEX30, TEX9, TFAM, TFB1M, TFB2M, TFCP2L1, TFIP11, TFPT, TFRC, TGFB1I1, TGFB2, TGFBR2, TGFBRAP1, TGS1, THAP2, THAP4, THAP5, THAP7-AS1, THAP8, THBS3, THBS4, THEM4, THEM6, THG1L, THNSL1,
THNSL2, THOC5, THOC7, THRAP3, THUMPD3, THYN1, TIAL1, TICAM1, TICAM2, TIGAR, TIGD1, TIGD4, TIGD5, TIGD7, TIMM10, TIMM17A, TIMM22, TIMM29, TIMM44, TIMM8B, TIMM9, TIMMDC1, TINF2, TIPIN, TIPRL,
TJP1, TK1, TK2, TLCD1, TLCD3B, TLK2, TLR2, TM2D1, TM2D3, TMA16, TMC5, TMC7, TMCC1, TMCO1, TMCO4, TMCO6, TMED10, TMED2, TMED4, TMED5, TMED8, TMED9, TMEM106A, TMEM108, TMEM116,
TMEM117, TMEM120B, TMEM121B, TMEM123, TMEM126A, TMEM128, TMEM129, TMEM131, TMEM131L, TMEM134, TMEM144, TMEM14C, TMEM158, TMEM161B, TMEM165, TMEM167A, TMEM167B, TMEM168, TMEM181, TMEM184B, TMEM184C, TMEM185B, TMEM186, TMEM198B, TMEM203,
TMEM208, TMEM209, TMEM214, TMEM215, TMEM222, TMEM230, TMEM231, TMEM234, TMEM248, TMEM25, TMEM258, TMEM267, TMEM40, TMEM41A, TMEM42, TMEM44, TMEM50A, TMEM50B, TMEM53, TMEM59, TMEM60, TMEM67, TMEM79, TMEM80, TMEM86A,
TMEM87A, TMEM87B, TMEM8B, TMEM91, TMEM9B, TMF1, TMSB4X, TMTC2, TMUB2, TMX2, TMX2-CTNND1, TMX3, TMX4, TNFAIP1, TNFRSF10D, TNFSF10, TNNI1, TNPO3, TNRC6A, TNRC6B, TNS2, TOB2, TOGARAM1, TOLLIP, TOMM20,
TOMM22, TOMM40, TOP2B, TOR1AIP1, TOR1B, TOR3A, TOR4A, TOX, TOX3, TOX4, TP53BP1, TP53BP2, TP53TG1, TPD52L1, TPGS1, TPGS2, TPI1P2, TPK1, TPM2, TPP2, TPR, TPST1, TPT1, TRA2A, TRABD2A,
TRAF2, TRAF3IP2-AS1, TRAF6, TRAIP, TRAK2, TRAP1, TRAPPC11, TRAPPC13, TRAPPC2, TRAPPC2B, TRAPPC2L, TRAPPC4, TRAPPC6B, TRHDE, TRIAP1, TRIM14, TRIM21, TRIM23, TRIM24, TRIM35, TRIM37, TRIM41, TRIM44, TRIM52, TRIM56,
TRIM66, TRIM68, TRIOBP, TRIP11, TRIP13, TRIP4, TRIP6, TRMO, TRMT1L, TRMT2A, TRMT44, TRMT5, TRMT6, TRMT61A, TRMT61B, TRNAU1AP, TROAP, TRPC1, TRPC4, TRPM1, TRPM7, TRPV4, TRUB1, TRUB2, TSC22D1,
TSC22D2, TSG101, TSGA10, TSLIG2, TSN, TSPAN17, TSPAN19, TSPAN3, TSPAN5, TSPAN6, TSPAN9, TSPYL2, TSPYL3, TSSK3, TTC1, TTC12, TTC14, TTC17, TTC21A, TTC23L, TTC28-AS1, TTC31, TTC4, TTC41P, TTC7B,
TTC8, TTF2, TTI1, TTK, TTLL1, TTLL12, TTLL4, TTLL5, TTPA, TTPAL, TUBB3, TUBB4A, TUBD1, TUBE1, TUBG1, TUBGCP3, TUBGCP4, TUBGCP5, TUFM, TUFT1, TULP3, TUT1, TUT7, TWF1, TWIST2,
TWNK, TWSG1, TXLNA, TXN2, TXNIP, TXNL1, TXNL4A, TYK2, TYROBP, TYW2, TYW3, TYW5, U2SURP, UACA, UAP1, UBA2, UBAP1, UBAP2L, UBE2A, UBE2C, UBE2D3, UBE2E2, UBE2G2, UBE2J1, UBE2K,
UBE2L6, UBE2Q2, UBE2Q2P1, UBE2S, UBE2V2, UBE2W, UBE4A, UBFD1, UBIAD1, UBL5, UBL7, UBLCP1, UBN1, UBN2, UBP1, UBR1, UBR4, UBTD1, UBXN1, UBXN2A, UBXN2B, UBXN7, UBXN8, UCHL3, UCHL5,
UCP3, UFC1, UFD1, UFM1, UFSP2, UGDH, UGGT1, UGGT2, UGT1A6, UGT3A2, UHMK1, ULBP1, ULBP3, ULK1, ULK2, UMOD, UMODL1-AS1, UNC13A, UNC13B, UNC50, UNC5D, UNK, UPF3A, UQCC1, UQCR10,
UQCR11, UQCRC1, UQCRC2, USE1, USF3, USHBP1, USO1, USP10, USP11, USP13, USP14, USP15, USP20, USP24, USP25, USP28, USP3, USP32, USP38, USP4, USP42, USP48, USP49, USP5, USP51,
USP53, USP8, USPL1, UTP15, UTP18, UTP20, UTP23, UTP3, UTP4, UTP6, UVSSA, UXT, VAMP1, VAMP3, VASH1, VAV3, VBP1, VCF1, VCF2, VCPKMT, VDAC3, VIPAS39, VIRMA, VMA12, VMA21,
VPS13B, VPS16, VPS26A, VPS28, VPS29, VPS33A, VPS35, VPS35L, VPS37A, VPS37C, VPS39, VPS45, VPS4A, VPS54, VSTM4, VTI1A, VTI1B, VWA3B, VWDE, WARS2, WASF1, WASH2P, WASHC5, WBP11, WBP1L,
WDFY3, WDFY3-AS2, WDPCP, WDR11, WDR12, WDR17, WDR20, WDR26, WDR3, WDR33, WDR35, WDR37, WDR4, WDR45B, WDR59, WDR5B, WDR62, WDR75, WDR77, WDR81, WDR82, WDR86, WDR87, WDSUB1, WIPF2,
WNK1, WNK3, WRNIP1, WSB1, WWC2-AS2, XAB2, XBP1, XIAP, XK, XKR9, XPNPEP1, XPO1, XPO4, XPO5, XPO6, XPR1, XRCC4, XRCC5, XRCC6, XRN1, XRN2, XXYLT1, YAE1, YES1, YIPF1,
YIPF2, YIPF3, YIPF4, YLPM1, YPEL1, YPEL3, YRDC, YTHDF1, YWHAB, YWHAH-AS1, YY1, YY1AP1, ZBED3, ZBED5, ZBTB2, ZBTB20, ZBTB25, ZBTB35, ZBTB40, ZBTB43, ZBTB48, ZBTB49, ZBTB5, ZBTB6, ZBTB7B,
ZC2HC1A, ZC2HC1C, ZC3H13, ZC3H14, ZC3H18, ZC3H3, ZC3H6, ZC3H7B, ZC3HC1, ZCCHC10, ZCCHC14, ZCCHC17, ZCCHC18, ZCCHC4, ZCCHC7, ZCCHC9, ZCRB1, ZDHHC13, ZDHHC16, ZDHHC2, ZDHHC20, ZDHHC23, ZDHHC4, ZDHHC5, ZDHHC6,
ZDHHC7, ZER1, ZFAND1, ZFAND2B, ZFAND6, ZFC3H1, ZFP2, ZFP28, ZFP30, ZFP37, ZFP41, ZFP42, ZFP62, ZFP69B, ZFP82, ZFPL1, ZFR, ZFR2, ZFYVE16, ZFYVE21, ZFYVE27, ZGRF1, ZHX2, ZIK1, ZKSCAN1,
ZKSCAN7, ZMAT5, ZMPSTE24, ZMYM2, ZMYM4, ZMYM5, ZMYM6, ZMYND12, ZMYND15, ZMYND19, ZNF10, ZNF106, ZNF107, ZNF114, ZNF12, ZNF132, ZNF133, ZNF134, ZNF138, ZNF14, ZNF140, ZNF141, ZNF142, ZNF143, ZNF148,
ZNF154, ZNF16, ZNF160, ZNF169, ZNF174, ZNF18, ZNF184, ZNF189, ZNF2, ZNF20, ZNF207, ZNF213, ZNF214, ZNF226, ZNF23, ZNF232, ZNF234, ZNF24, ZNF248, ZNF25, ZNF250, ZNF252P, ZNF252P-AS1, ZNF254, ZNF26,
ZNF260, ZNF263, ZNF264, ZNF266, ZNF268, ZNF271P, ZNF273, ZNF274, ZNF280D, ZNF284, ZNF287, ZNF300, ZNF302, ZNF304, ZNF317, ZNF32, ZNF326, ZNF331, ZNF333, ZNF334, ZNF33B, ZNF343, ZNF345, ZNF346, ZNF347,
ZNF35, ZNF354C, ZNF358, ZNF37A, ZNF37BP, ZNF382, ZNF385B, ZNF391, ZNF394, ZNF408, ZNF41, ZNF417, ZNF418, ZNF420, ZNF426, ZNF428, ZNF429, ZNF430, ZNF431, ZNF432, ZNF433, ZNF44, ZNF442, ZNF445, ZNF446,
ZNF45, ZNF454, ZNF460, ZNF470, ZNF480, ZNF484, ZNF487, ZNF490, ZNF501, ZNF506, ZNF507, ZNF510, ZNF512, ZNF527, ZNF528, ZNF529, ZNF542P, ZNF544, ZNF546, ZNF547, ZNF548, ZNF552, ZNF559-ZNF177, ZNF562, ZNF563,
ZNF564, ZNF565, ZNF566, ZNF568, ZNF571, ZNF573, ZNF576, ZNF577, ZNF582, ZNF584, ZNF587, ZNF589, ZNF594, ZNF597, ZNF598, ZNF611, ZNF613, ZNF614, ZNF615, ZNF619, ZNF620, ZNF623, ZNF627, ZNF629, ZNF653,
ZNF660, ZNF665, ZNF674, ZNF677, ZNF678, ZNF684, ZNF687, ZNF689, ZNF7, ZNF700, ZNF701, ZNF706, ZNF71, ZNF710, ZNF740, ZNF747, ZNF749, ZNF75A, ZNF761, ZNF763, ZNF772, ZNF777, ZNF780A, ZNF780B, ZNF783,
ZNF784, ZNF785, ZNF788P, ZNF79, ZNF790, ZNF791, ZNF793, ZNF8, ZNF805, ZNF808, ZNF813, ZNF816, ZNF816-ZNF321P, ZNF823, ZNF829, ZNF830, ZNF841, ZNF845, ZNF846, ZNF875, ZNF879, ZNF880, ZNF883, ZNF92, ZNHIT1,
ZNRF3, ZNRF4, ZRANB3, ZRSR2, ZSCAN1, ZSCAN16, ZSCAN18, ZSCAN21, ZSCAN22, ZSCAN25, ZSCAN26, ZSCAN30, ZSCAN32, ZSCAN9, ZSWIM5, ZW10, ZWILCH, ZWINT
